# pharyngeal arch 4 skeleton

Organism: Danio rerio
Source: ZFIN single-gene phenotypes, by affected structure or process
Aspect: zebrafish anatomy

Anatomical cluster made up of skeletal and cartilaginous elements of the fourth pharyngeal arch, also called second  gill or branchial arch.

Genes whose perturbation gives this phenotype (30):
- unm_ty7c: (decreased size) unm_ty7c<ty7c/ty7c> ZDB-PUB-970210-29
- pold1 (polymerase (DNA directed), delta 1, catalytic subunit): (absent) pold1<tu255e/tu255e> ZDB-PUB-970210-29; (absent) pold1<tf21c/tf21c> ZDB-PUB-970210-29; (absent) pold1<ty76/ty76> ZDB-PUB-970210-29; 2 more
- unm_tn20c: (decreased size) unm_tn20c<tn20c/tn20c> ZDB-PUB-970210-29
- unm_tg279: (absent) unm_tg279<tg279/tg279> ZDB-PUB-970210-29
- pknox1.2 (pbx/knotted 1 homeobox 1.2): (aplastic) WT + MO1-pknox1.2 ZDB-PUB-100504-7
- foxi1 (forkhead box i1): (absent) foxi1<m809/m809> ZDB-PUB-990416-2
- unm_tm42d: (decreased size) unm_tm42d<tm42d/tm42d> ZDB-PUB-970210-29
- unm_tp230: (absent) unm_tp230<tp230/tp230> ZDB-PUB-970210-29
- dul: (absent) dul<th34/th34> ZDB-PUB-970210-29; (decreased size) dul<tu45/tu45> ZDB-PUB-970210-29
- unm_tq235b: (absent) unm_tq235b<tq235b/tq235b> ZDB-PUB-970210-29
- unm_ty224: (decreased size) unm_ty224<ty224/ty224> ZDB-PUB-970210-29
- ser: (decreased size) ser<tk18/tk18> ZDB-PUB-970210-29
- unm_tj229g: (decreased size) unm_tj229g<tj229g/tj229g> ZDB-PUB-970210-29
- unm_tt227c: (absent) unm_tt227c<tt227c/tt227c> ZDB-PUB-970210-29
- unm_ty5: (decreased size) unm_ty5<ty5/ty5> ZDB-PUB-970210-29
- unm_ty17b: (absent) unm_ty17b<ty17b/ty17b> ZDB-PUB-970210-29
- unm_tm102e: (absent) unm_tm102e<tm102e/tm102e> ZDB-PUB-970210-29
- unm_tm88e: (absent) unm_tm88e<tm88e/tm88e> ZDB-PUB-970210-29
- tfap2a (transcription factor AP-2 alpha): (absent) tfap2a<ts213/ts213> ZDB-PUB-970210-29
- unm_th9: (decreased size) unm_th9<th9/th9> ZDB-PUB-970210-29
- unm_tg239a: (decreased size) unm_tg239a<tg239a/tg239a> ZDB-PUB-970210-29
- unm_tw4: (decreased size) unm_tw4<tw4/tw4> ZDB-PUB-970210-29
- rerea (arginine-glutamic acid dipeptide (RE) repeats a): (absent) rerea<tb210/tb210> ZDB-PUB-970210-29
- unm_tp46: (decreased size) unm_tp46<tp46/tp46> ZDB-PUB-970210-29
- edn1 (endothelin 1): (decreased length) edn1<tf216b/tf216b> ZDB-PUB-970210-30
- unm_tm9d: (decreased size) unm_tm9d<tm9d/tm9d> ZDB-PUB-970210-29
- unm_tc294a: (absent) unm_tc294a<tc294a/tc294a> ZDB-PUB-970210-29
- furina (furin, paired basic amino acid cleaving enzyme a): (decreased size) furina<b963/b963> ZDB-PUB-060517-6; (decreased size) furina<td204e/td204e> ZDB-PUB-060517-6; (decreased size) furina<unspecified/unspecified> ZDB-PUB-060517-6; 1 more
- pio: (absent) pio<tk17/tk17> ZDB-PUB-970210-29; (absent) pio<to75a/to75a> ZDB-PUB-970210-29; (absent) pio<tb202/tb202> ZDB-PUB-970210-29; 2 more
- unm_tn14: (absent) unm_tn14<tn14/tn14> ZDB-PUB-970210-29

Further genes annotated to more specific terms (15):
brpf1, prdm1a, trpm7, pax1a, dmrt2b, pax1b, med14, nup62l, kat2a, hdac4, chd7, acvr2aa, lrp5, kat2b, gdf6a

Identifier: ZFA:0001231
Synonyms: branchial arch 2 skeleton; gill arch 2 skeleton; visceral arch 4 skeleton
Parent terms: is a anatomical entity; is a anatomical cluster; part of pharyngeal arch 3-7 skeleton; part of pharyngeal arch 4
Child terms with annotated genes: ceratobranchial 2 bone (1); ceratobranchial 2 cartilage (15); hypobranchial 2 cartilage (1)
